TLR7/8/9-IN-1
Homo sapiens, Probes & Drugs

Targets (5):
- TLR3 (toll like receptor 3): cellular pActivity 5.26
- TLR4 (toll like receptor 4): cellular pActivity 4.82
- TLR7 (toll like receptor 7): biochemical pActivity 7.96; cellular pActivity 8.24
- TLR8 (toll like receptor 8): cellular pActivity 8.03
- TLR9 (toll like receptor 9): biochemical pActivity 6.68; cellular pActivity 6.29
